Organism: Homo sapiens
Source: Rat Genome Database disease ontology annotations
Evidence codes: IAGP association of genotype and phenotype

Genes annotated directly (1):
- TGM3 (transglutaminase 3): IAGP from ClinVar; IAGP from OMIM; IAGP from ClinVar PMID:28492532

Disease: Uncombable Hair Syndrome 2
A condition characterized by silvery, blond, or straw-colored scalp hair that is dry, frizzy, and wiry, has a characteristic sheen, stands away from the scalp in multiple directions, and is impossible to comb. (OMIM)
Identifier: DOID:9001368
Synonyms: UHS2
Parent terms: is a Uncombable Hair Syndrome
